Structure: opercular lateral line neuromast
Species: Danio rerio
Database: Alliance of Genome Resources curated wild-type expression
Description: Neuromast that is part of the opercular lateral line. (Also see Anatomical Atlas entry for lateral line by T. Whitfield.)
Identifier: ZFA:0000814
Synonyms: neuromast opercular; neuromasts opercular
Parent terms: is a neuromast; part of opercular lateral line
Aspect: zebrafish anatomy

Genes expressed here (9):
- atp2b1a (ATPase plasma membrane Ca2+ transporting 1a): (Larval:Day 5, RNA in situ)
- gmds (GDP-mannose 4,6-dehydratase): (Larval:Day 5, RNA in situ)
- ndrg3b (ndrg family member 3b): (Larval:Day 5, RNA in situ)
- stat3 (signal transducer and activator of transcription 3 (acute-phase response factor)): (Larval:Day 5, RNA in situ)
- zfp36l1b (ZFP36 like 1 zinc finger CCCH-type b): (Larval:Day 5, RNA in situ)
- tmem184a (transmembrane protein 184a): (Larval:Day 5, RNA in situ)
- pabpc1b (poly A binding protein, cytoplasmic 1 b): (Larval:Day 5, RNA in situ)
- s100t (S100 calcium binding protein T): (Larval:Day 5, RNA in situ)
- hspa5 (heat shock protein family A (Hsp70) member 5): (Larval:Day 5, RNA in situ)
